azathioprine BOSS
Homo sapiens, Enrichr library DSigDB

Set type: genes related to a drug: targets, kinase assay hits, perturbation signatures and literature links
Resource: http://tanlab.ucdenver.edu/DSigDB/DSigDBv1.0/

Genes (61):
ITPA, F9, IFNB1, PLXNA3, MTOR, THM, DDR2, CD8A, IL6, NUP214, TNF, CYREN, CYP2D6, IFNA1, ABCB1, AQP4, SLC7A1, IL10, F3, NFE2L2, ATAD5, SP5, XDH, RHO, STK33,
ABCC4, HLA-DRB5, ALB, TNFRSF10B, IDH1, PSC, ACE, BCL2, CYP2C9, TPMT, MPO, MTR, INS, CYP1A2, IFNA17, TP53, EGFR, CYP2C19, ABCA1, PLCB4, CSF3, CYP2C8, JAK2, AHR, PITX1,
SLC17A5, CD4, CASP3, HBB, CSF2, BTG3, CYP3A4, ACHE, CDT1, MTX1, PRDX2
